Organism: Mus musculus
Source: miEAA, GO Annotations indirect mature

microRNAs (9):
- mmu-miR-190a-5p
- mmu-miR-210-3p
- mmu-miR-29b-1-5p
- mmu-miR-33-3p
- mmu-miR-382-3p
- mmu-miR-669b-5p
- mmu-miR-676-3p
- mmu-miR-758-3p
- mmu-miR-7b-5p

microRNA set: arginine metabolic process (GO:0006525)
